# dorsomedial part of VMH

Organism: Mus musculus (genes given as human orthologs)
Source: Harmonizome dataset Allen Brain Atlas Adult Mouse Brain Tissue Gene Expression Profiles
Set type: tissue
Association: gene-tissue associations by differential expression of gene across tissues
Measurement: gene expression by in situ hybridization

High expression (1124):
GATC, FZD5, NR5A1, RPN2, CAMSAP1, RCCD1, ZMYM4, ADAMTS1, LONRF3, RIOK3, CACNA2D1, WFDC8, POU5F2, RPL10, FEZF1, SEC61A2, MOB3A, MBOAT7, ETS2, ESYT3, TMEM9, CD8B, NFRKB, POLDIP3, KISS1,
PYROXD2, GSTZ1, SETDB2, MCFD2, PTPRN, VSIR, FNDC9, NAA20, ORMDL3, GNB2, MCM3AP, GTF3C2, MYD88, NXPE2, AMIGO2, FKBP6, CXCL10, ITK, FBXO10, DOK2, RTL5, DYNC2H1, CRABP1, KARS1, PRMT1,
PRKD3, SPTLC3, AKAP8, SND1, COQ8B, EIF4E3, BCL2L14, KISS1R, LMO4, N4BP1, TAS2R40, ANXA10, SLC35F5, NLGN2, GPR171, S100PBP, LGALS8, TRO, GRHL2, C14orf119, RAMP1, DDOST, AHCY, WSB1, HSPA13,
RAB9B, TMEM35A, RABL2A, MED21, DISP3, NUP88, WASHC4, POPDC1, GTF2H2, RPL5, GDPD2, GNAI2, SWI5, STXBP2, GPC4, BRWD1, AADAT, TOMM20, RPL35A, SPTSSB, BRMS1L, CDH4, TNRC6B, CDH2, RNH1,
CYP21A2, SFRP5, ANKMY2, ESR1, DDX19B, SAMSN1, POMC, WNT5A, MEMO1, OVGP1, NGB, DNAJC11, GAMT, PLXNA3, NUBP2, SGPP1, ASB4, SENP7, TBC1D12, TRAIP, IL7, DDX39A, P3H3, DIO2, CBX5,
MYCBP, PUSL1, TLR2, YME1L1, MESD, GTF2I, IL17RE, TSPAN12, LCA5, AK2, GLIPR1L2, LSM14A, IST1, SLIT2, MAN2C1, PSMB4, FOXB1, CTSS, CPNE3, VKORC1L1, PLXNC1, CCDC80, OGFOD1, GET1, PRPF3,
KLHL10, H2BC4, SPATA24, CDX2, RHBDD2, GCA, BTG3, GPR149, ASCL2, NOL3, CRX, TARS1, DDX39B, DOHH, SERPINA3, CUL7, RRM2B, TOR1A, MOV10, COQ4, NR0B1, IL4, ANKS6, KMT5C, FAM193A,
NMUR2, POLE3, TFCP2, SOX11, RPL31, CHIA, JAM3, FHL1, TNPO1, FGFR3, PLIN1, FGF14, REG4, ATOH1, C16orf54, CDK4, CAAP1, ZP3, SAV1, AGRP, RAB2A, C9orf152, SLC29A3, WDR27, SPINT2,
B3GNT8, ITIH3, DONSON, TSPAN10, ATP13A4, ZNF551, C11orf91, PCSK1, GCLC, COG2, DNAJC16, FGFRL1, EYA1, SWSAP1, XRN1, NOP56, GPR50, KMT5B, WDR46, ZNF346, SLC17A9, ZMYM5, TRAPPC5, MAP3K19, PLAGL1,
RYBP, TTC3, ISL1, RRP12, RBM14, RS1, CD300LD, TCL1A, CDHR2, ALDH16A1, PLIN5, TMEM40, TRA2B, NPY, CYP2C8, NTPCR, MARCHF7, TSHR, MS4A8, KCNK2, USP11, CLPSL2, RPN1, TMBIM6, ZNF672,
MYCBPAP, LRCH2, ELOF1, SSR1, PLAUR, PIERCE2, ACOT12, RPS6KA6, TAF9B, PARP9, PLEKHA3, PRSS41, RPS6KA2, STARD3NL, GALNT16, GAL, PXYLP1, LRRK2, PEX5, ILF3, RPGR, NOP58, GCK, PLSCR3, ATIC,
SDCCAG8, RIC1, TMEM67, N4BP2L1, GALNT2, GPLD1, SSU72, UPF1, TIMCC, BBS10, P4HA2, PRR14L, TRIP4, GALNS, DLK1, SLC6A19, DDX5, RPL11, CLIP2, TSLIG2, MIA2, SENP8, CFAP418, USP24, BBS9,
SERGEF, ZMYM3, FSCN3, HSPH1, CPA4, ZCCHC18, SENP2, CCN4, AS3MT, PTP4A2, SP4, SURF4, BLCAP, SARAF, HDAC2, PCYOX1, SEC61B, EXOSC7, PRKRIP1, MRGPRX2, ACADVL, PCSK1N, ZFP64, SDC2, NRAP,
KRT40, SERPINA10, CCDC78, DBN1, SYCE1, CASP4, MTNAP1, MAEL, LY6H, CD5L, CFAP44, SSH3, ERP44, SST, GTF2H1, CNR2, CSTA, DCXR, DPH2, BTLA, TMX4, TUB, DNAJC17, DDX55, UGT2B10,
KEAP1, HDAC6, CEP120, HNF4A, NSMCE1, ALG14, RBSN, DOCK7, PRKCSH, GPC3, ZNF580, TRAM1L1, ERP29, MINDY4, TM7SF3, GOLGA5, CNGA4, HM13, MAPK15, KANSL1, RNASE13, LY9, ENDOG, DMTF1, IL10RB,
FBP2, SGCE, ZFR, UNC80, C1GALT1C1, SLC5A9, CITED1, DPH7, IGSF1, C3orf52, PEG10, COPZ1, SYN2, PNMA3, LANCL1, PDGFC, AADAC, CYB5B, HNRNPD, CD44, GPX3, ALDH4A1, CTH, TMX1, OMD,
JPH2, RPS12, TIAL1, PSMA8, RPL15, QNG1, STX16, ANKFN1, OR13A1, ARHGAP36, METTL8, CTSV, RRP7A, GLP1R, AIMP2, GATA2, OTP, RETN, PACC1, BLK, SLAMF1, MED7, LRRD1, SLC13A5, CMTR1,
ARMCX3, MSLN, PRPSAP2, TMT1A, BRD3, GSTP1, SULT1C3, MAOA, C2orf68, CHMP2A, VEZF1, GRIA1, SUPT6H, STAT3, SIRT4, ETAA1, MARVELD3, MKLN1, DPM3, ANXA13, CHSY1, HSPB7, QSOX2, CLBA1, RAB22A,
PKP1, PRPSAP1, ADAMTS12, SET, USP4, MUC15, BEX1, FAM90A1, C5orf63, ADGRE5, ADCY6, ZDHHC13, EFNA5, PPP1R9A, DNAAF5, FIS1, SMCO1, P2RY6, UTF1, BMAL2, TMEM248, NTRK2, ADRA2A, INO80, STAG2,
ABHD15, MAGEL2, STEAP3, MRPL32, TMPRSS11E, MASP2, SRSF2, ODAD4, HYAL3, SCARB1, TP53, PABPN1, ANXA1, BARX2, DPP6, GLOD5, RALA, HSD3B7, IFNAR1, DNAH1, PPOX, RCC1, QPCTL, IGSF23, AKR1B10,
CYP2F1, FRZB, KLHL36, HEATR1, REV3L, FAM227A, IDH2, FRAT1, TP53RK, EMC3, PKD1L1, TSTD1, RBBP6, CARTPT, IL13RA1, RPS3, TOM1, CRHR2, NXF1, ADGRL3, NPY1R, SAPCD2, FSCN2, GMPS, CMBL,
PMCH, FKBP15, RPS10, GOLM2, KHDRBS2, STARD7, SELL, TMEM175, DERA, KLKB1, OR1S1, RBBP8, SLC33A1, PMVK, FASTKD4, LRATD2, HEMGN, KDM5A, C18ORF21, EPYC, ZDHHC2, PRMT2, TRMT2A, PIK3R4, GRN,
SFI1, MMAA, HBS1L, GHRH, GTPBP10, LOC102723899, VIM, TXNIP, TAB1, N4BP2L2, CD200, MSRB2, LMBR1, MAPK3, MMP11, PHKB, GSX1, RNF121, TEAD2, TMEM179, SHC4, CALB1, IGFBPL1, CPSF7, GTF2A1,
NLRP5, C5AR1, NCAM2, WNT3, SLC22A17, PCDH19, ELF1, NPDC1, RPS25, DDX3Y, ARRDC1, DENND1A, MACROH2A1, RPP21, JAK2, XBP1, SLC5A3, MTHFR, CLPP, METAP2, C2, OPRL1, CLN3, CAMK1G, PAK3,
CD86, RRS1, OPN4, IRF1, GOLT1A, PGRMC1, COX17, TMED4, RCN1, BUB3, FBLIM1, CNN2, ANAPC4, UGT2B28, CNOT10, UFSP1, DNAJA3, INTS8, SOX12, LCN2, RNASE2, CCL24, DAAM1, NLRC4, NUP205,
CRTC3, FOXJ2, RNF144B, CELSR3, DNAJB9, NKAIN4, TMEM9B, JMJD8, VANGL2, XPR1, CFAP77, CUTC, PCDHGA10, TM2D3, ZC2HC1C, IFRD2, CAPN13, GPR85, ACIN1, SCRG1, UCP1, BCL2L12, COMT, DOK7, OPHN1,
DCAF10, LIN7C, WRAP53, CRYZ, PLD4, KCNE3, BCL2L10, VAT1, ZNF691, ACTR1B, ABCD1, ADISSP, DISC1, ARHGAP24, CCDC15, CD99L2, AFF4, LMNA, TBPL2, LRRC42, ASB6, AMHR2, CXCL2, TGIF2, PCDHA11,
BAHCC1, ID4, DCLRE1B, STAB1, ZNF565, RERG, PLAC8L1, NAB2, WRNIP1, IFT81, TRAPPC12, MC3R, CSTF2, LTF, CDKN2C, SPCS2, LUC7L2, DAPK2, DDRGK1, PNLIP, DERL2, IDH1, EHF, BIRC6, RNPC3,
CPLANE1, UBE2G2, NT5DC2, KIAA0753, KRTCAP2, CHRM5, PAH, MAP3K12, LRRC45, CD274, NAPEPLD, DYNLRB1, VWA3A, OPRK1, CST11, NUCB2, SNTG1, TMEM80, MLC1, NCBP3, ILKAP, ABCC9, TRIM56, GPR35, C5,
DYRK1A, GASK1A, NTF4, PITPNM1, AK4, NCK2, SLC22A13, AHCTF1, RASSF9, SIX1, SCNN1A, HOOK3, RNF180, RAB11FIP3, KDM4C, BMP10, MAGEH1, GLO1, PPM1M, C7orf25, WDR44, HTATIP2, SLC38A5, FAM76B, SLC36A4,
MFSD2A, HOOK2, SDC4, LEPR, BAIAP3, HMGCS2, BRCA1, BTK, PGR, MAGEB16, ZNF169, TTC8, GPS1, ADAM28, RNPS1, NPM3, MAP7D3, MED8, SPEF2, GZMK, GDPD3, SEC61A1, COL22A1, IFT70A, PAN3,
HAP1, EIF2S1, DEPTOR, ACVR2B, VTI1B, MTMR9, COL24A1, MYEF2, OCLN, FAM217A, PRDM6, OBI1, DYRK1B, PARP12, CAV3, CCNB1, MORF4L2, SOX2, FAAP100, MAGED1, FZD9, TM2D2, RREB1, POLR2D, MEOX2,
CCDC77, EIF3H, CNR1, PRSS50, CBX3, TCEA2, ATG16L2, FCGR2B, STK4, REST, VPS50, PSME1, ZFYVE27, NFKBIL1, TET2, CCDC127, RHOC, TYR, PCDHA10, KCNQ1, TBC1D23, DCAF7, DICER1, RIPPLY3, DNASE1L3,
SYNJ1, SMARCA4, XPNPEP2, CACNA1E, FZR1, WDR55, PEA15, SLC5A11, KIF4A, PPP1R14C, SLC14A2, OMP, SNX3, ERCC8, MACIR, TMEM204, ZNF410, ARHGAP45, MYOCD, CDH13, EMC6, OR5AR1, GPR101, EIF3M, XIRP1,
TMEM176B, SMC5, TBCE, C20orf96, C1GALT1, BTNL2, TBC1D21, CHID1, GARNL3, ALDH9A1, ACER3, TAC3, LRIG1, REXO2, RP1L1, GANAB, LOC728392, CGREF1, KRT8, NCOA3, CROCC, CALCR, SMIM3, RPS21, RNF215,
MOGAT1, CTPS1, CASP6, ZNF445, MRPS23, STAT5B, LIME1, MANSC1, ASTN1, DNAH14, RRAD, TRIM28, VPS13C, RGS1, SCRT2, SLC49A4, ZSCAN20, EXOSC2, ERO1A, PTDSS2, GRIK5, HUWE1, HSPA1L, NIPAL2, RPS6KL1,
AMY2B, TMEM176A, OCSTAMP, AIF1L, ANKRD10, BMP2, TMEM106C, PKP3, TMEM186, CYP24A1, ZFP92, CFD, PECR, AQP9, MYBBP1A, VIL1, G6PC1, CD38, LAMA4, C1orf74, ALOX12, GRAP2, RUNX3, MPZL2, MFAP2,
FGF3, LYRM2, RFC4, HDC, TIMP1, COL6A2, MYG1, MICU2, CCNT2, HPDL, SNAPC4, MYOZ1, SFXN1, NEUROG1, HHAT, GRIK3, NECTIN3, DPYSL4, AGPAT5, EIF3I, HES1, PTGS2, ALPG, B3GNT1, RAB27A,
CRLS1, RNF139, OS9, KMO, ZCCHC9, FAM20B, NAA10, BECN1, HOXD10, SPIC, RPS7, NEMP2, SAMHD1, GALM, GK2, ISLR, BARHL2, DYNC1LI1, MYO1H, SNX33, ANO9, SERPINA11, CBLN4, KCNA5, KDM4B,
ZSWIM8, BLVRB, HSPE1, EFHD1, TIPIN, LEO1, TPPP3, CHMP6, LTC4S, PLET1, TMPRSS11A, GTSE1, GDPGP1, HELQ, SLC25A32, REC8, TEX9, USP27X, SPINT1, GHSR, EXOSC10, GNB4, MYNN, COMMD8, MPPED2,
ADM, PDIA3, WDR72, STAG3, USP22, FCGBP, AXL, PJVK, ENO4, OAF, DNAJC19, ANAPC5, OSGEP, ASL, SSBP4, ATP8A1, RNF10, HNRNPF, AGBL2, LRR1, RETREG2, HES7, AKR7A2, FAM110C, PLCD1,
MAPKAP1, TM4SF20, CFAP410, MBL2, RRH, SPINK5, KLHL5, TRAPPC2, UNC45A, SPIDR, NOVA1, CHD1, EDN1, RACK1, SFT2D2, CMIP, VILL, RAB24, TMEM185B, C4orf17, PODXL2, MTHFD2L, SLC35E4, WNT2, SLC1A3,
KIFC2, ZNF354A, DHCR7, DPH6, NTMT1, RNF213, GHRHR, SMYD1, CAPSL, ACOX1, ACP6, ARMC8, LBX1, ADCYAP1, ZIC5, SLC68A1, ARL16, RNF25, DPF2, YARS1, CELF3, TNNI3K, NAGPA, LFNG, HERC1,
CLCA2, SPPL3, ERH, ARL14, CRB1, ARV1, PP2D1, TACR3, TREM2, POU2AF3, UCN3, CSN2, ERN1, CHAC2, TRPT1, CXCR2, PRRC2B, ODF2L, DLX1, MAD1L1, HK3, KLHDC10, SON, ONECUT1, SRSF9,
TAPBPL, ARHGEF16, CLEC1B, MTARC1, PRKAA2, CYP20A1, ZFYVE19, GLRA3, PCGF1, KCNQ4, NUP210, PSMC2, MTIF2, SLC6A6, ADGRL2, PNMA5, ORMDL1, TMEM39A, HTR3B, THBS3, BNIP2, GDF9, UBE2Q2, LCN6

Low expression (480):
TFIP11, TMEM230, ORC1, KCNA6, RECQL, VGLL3, CASZ1, DCP2, B4GALNT3, MYBL2, TMEM88, NEK6, CCR3, HEATR3, SGMS2, FBXW9, PLCH1, BAG5, DHX38, CFAP126, AOC3, MGME1, FURIN, FGFBP3, MAP3K13,
TAOK3, YIPF1, ARC, RHOBTB1, EFCAB11, IFT20, CXXC5, PXMP4, NUDT22, ATF7IP2, LGI2, FITM2, PARD6A, SYT7, PARP2, SLC35C1, FLT4, ARAP3, STK10, ESF1, DUSP23, CLMP, ATG4C, SLC13A4, CARF,
TAX1BP3, REEP1, KIF27, PMEL, UBE2B, CLGN, ACOX2, TMEM177, CCDC134, CDS1, MECOM, MINDY3, MS4A1, TUSC1, LOC100129520, RRP1B, CPA2, STAT2, IGF1R, EIF5A2, CKM, TRIM54, NABP1, NLRP6, MIEF1,
FLNC, CLMN, NUMB, BLOC1S4, PPHLN1, AFAP1, LPIN3, SLC50A1, TMEM185A, CUX2, CCDC102A, UQCRHL, GPD1, CACNG3, NDUFAF4, BCL2L15, COL14A1, SF3B5, CD22, NDUFV1, FBXW7, ATP2C1, ATG9A, C15orf61, EIF4E,
PSCA, KRT32, PKP4, ATP5MJ, TIMM21, TNFSF12, ANKRD34C, MCHR1, MYO1D, HNRNPH2, SGTB, CDCP1, RNF43, LTB, EXPH5, SECISBP2L, HAPLN2, SEC14L3, WDR36, PIGA, ZYX, PTK7, TLN2, ARB2A, TUFT1,
CALU, JMJD4, NREP, INSR, SGCA, GAPDHS, ADRA1D, PTCD3, WDR89, METTL24, SORT1, SLC26A9, GPR160, SAMM50, MROH6, CCDC85B, SCN1B, TRNAU1AP, DDIT4, TRMT2B, GCNT3, RASSF5, SHB, YRDC, ANKRD40,
U2SURP, RAB37, ROBO2, DMAC1, VRTN, TTC39B, CYP1A2, PPM1J, NOL8, PURB, DIAPH3, CHRNA5, RAB38, GLS2, RASGEF1B, CDV3, TBR1, ZFTRAF1, EID2, FAAP20, CXCR6, MCU, RNF220, FAM131B, AK9,
GPR155, C1orf210, CPLX1, NSMF, SF3B4, XYLB, MUTYH, PIWIL1, PI15, LRRC20, FBXL20, BORCS8, THAP11, CACNB4, LAMC3, HOXD12, MAP1LC3A, FKBP8, ZBTB7B, CBR4, SEH1L, METTL15, LYST, SUGCT, CPEB3,
BFSP2, FNDC4, POLR1E, MRPL55, DIRAS2, KCNN3, KIAA1217, TBL1XR1, SUN2, PSMD11, PRP4K, CDYL, NDST3, NXPE3, DACT1, SGK2, UPK2, PORCN, PRSS35, TRIM14, EML1, TMEM151B, KLHL38, ZNF583, TMED7,
KRT222, LRRC39, CAD, FMO3, POLR1B, SLC27A5, GRINA, RTF2, NDUFAF5, PIP4K2A, NRN1, ZBTB45, PTN, GID4, NOBOX, SPAG9, TXNL4B, SCN4B, BRAF, ATP2A2, SLC25A13, PPP1CB, ASIC4, OTUD7B, BTBD10,
ABHD17A, RANBP17, KCNJ11, CHST14, FOXI2, RSL24D1, PTPDC1, EHD1, ESCO2, TGS1, GTPBP3, ST8SIA2, TRNP1, SAP30L, SARM1, FAM163A, POFUT1, DHPS, CD53, ATF6, TALDO1, LAMA5, PRAM1, ENTPD7, COQ5,
NMUR1, C1QTNF5, FAM168B, TANGO6, PPP1R14A, TMEM139, CLMB, GCDH, TCAP, SMIM1, SPIRE2, HFE, ASAP2, PABPC1L, KLRG1, RYR1, VSX1, TIAM2, RABEP1, ETV1, RAMAC, ASAP1, DENND1C, GPATCH8, ANKRD53,
CCR1, NDUFB3, GRM3, HOXB5, PRR16, PLEKHD1, TJP1, MED24, YIF1B, SLC3A2, HDLBP, TMTC2, PMM1, DIPK1A, MYL1, SLC25A21, ATXN7L3, GIPC2, SLC7A2, LYAR, TEPSIN, RAPGEF2, FAABTP, WSB2, MGST3,
TAB3, GIT1, EFHD2, ADARB1, ZAR1, SLC30A8, RTN4R, KCNG4, MGAT5B, SFMBT2, CCDC14, CUEDC2, GPR152, KCNAB3, ICA1, TCF20, PIN4, PTPRE, TAS2R38, LZTS2, PPIB, MAB21L3, MVP, EBAG9, RPS19BP1,
MMP10, POLR3G, TMED5, GPRIN3, F5, RPRD2, TMEM178A, LRRC8E, LPCAT4, USP49, FAM135A, NCAPD2, TRMT13, GPR150, PSMC6, CAND1, KDM7A, IFNGR2, FMC1, PSMD13, NOD2, LARP7, CCNI, SDHAF2, HMGXB4,
RPS6KA1, RPAIN, MAP1A, PACRG, PRKCB, R3HCC1L, FUT9, RASGRP4, ARPP19, NLN, HOATZ, S1PR4, KHDRBS3, G0S2, INPP5J, CRLF1, TTC28, DDR2, TLK1, SNX7, CBX8, EPS15, IL17A, SNAP23, ACBD6,
EPHX4, CNST, AFG2A, UTS2R, TRADD, PKD1L3, TXLNA, SLC26A4, GRIN1, CORO6, TYW5, C11orf52, MYO5C, CADPS, ADCY9, ANKMY1, TNNC1, SIPA1L3, KLHL7, FDXACB1, BCAS2, SHCBP1, H1-0, PTTG1, ADAMTS7,
MYF5, FES, PBRM1, KHDRBS1, VTI1A, GSAP, ZBTB42, SCN1A, PADI3, PIN1, PLAA, KLC3, ADIPOR1, FNDC5, ACVR1, PRSS38, GATAD2A, GARRE1, ACER2, NAA50, STK38L, TMEM17, ARHGEF19, SLK, CITED2,
CD40LG, FHDC1, PLAU, APOL2, MARK2, DIAPH1, NCBP1, GLRX, FKBP2, RBM28, IL21R, INIP, ARHGAP44, TRIM16, BRPF1, ZNF212, FMR1, PTGES, NUDT19, ZBTB38, ZNF707, ITGA7, TCF19, LOC101928220, CHM,
EIF1AY, DDX28, ST3GAL6, RGS7BP, EIF5B
